# PMC5832853 F7

Organism: Homo sapiens
Source: Enrichr library PFOCR Pathways 2023
Set type: genes read from a pathway figure of a published paper
Resource: https://pfocr.wikipathways.org/

Genes (12):
ADCY2, AR, CGA, CRH, FSHB, GNRHR, KISS1, LHCGR, NCOR2, SCP2, STAR, TMF1

Study: PMC5832853
